Ectopic calcification
Homo sapiens, Human Phenotype Ontology gene annotations

Deposition of calcium salts in a tissue or location in which calcification does not normally occur.

Identifier: HP:0010766
Parent terms: is a Abnormality of the skeletal system
Child terms with annotated genes: Chondrocalcinosis (22); Tracheal calcification (5); Calcific stippling (5); Pancreatic calcification (8); Intervertebral disk calcification (3); Intraalveolar nodular calcifications (1); Hepatic calcification (6); Sternal punctate calcifications (1); Cerebellar calcifications (14); Subcutaneous calcification (4); Retinal calcification (3); Tarsal stippling (1); Gonadal calcification (1); Laryngeal calcification (3); Abnormal calcification of the carpal bones (6); Adrenal calcification (6); Epiphyseal stippling (41); Cardiovascular calcification (43); Periarticular calcification (4); Calcinosis cutis (4); Calcification of ribs (2); Calcification of cartilage (12); Intracranial calcification (159)

Genes with this phenotype in their diseases (14):
- LBR (lamin B receptor): Greenberg dysplasia (OMIM:215140, 1/3)
- STX16 (syntaxin 16): Pseudohypoparathyroidism type 1B (ORPHA:94089)
- LMNA (lamin A/C): Hutchinson-Gilford progeria syndrome (ORPHA:740, occasional)
- ATOH7 (atonal bHLH transcription factor 7): Persistent hyperplastic primary vitreous (ORPHA:91495, very rare)
- ZMPSTE24 (zinc metallopeptidase STE24): Hutchinson-Gilford progeria syndrome (ORPHA:740, occasional)
- SLC34A2 (solute carrier family 34 member 2): Pulmonary alveolar microlithiasis (ORPHA:60025, very rare)
- TTC7A (tetratricopeptide repeat domain 7A): Combined immunodeficiency-multiple intestinal atresia (ORPHA:436252, very frequent)
- NDP (norrin cystine knot growth factor NDP): Persistent hyperplastic primary vitreous (ORPHA:91495, very rare)
- GNAS (GNAS complex locus): Pseudohypoparathyroidism type 1B (ORPHA:94089); Progressive osseous heteroplasia (ORPHA:2762, very frequent)
- CTNNB1 (catenin beta 1): Pilomatrixoma (ORPHA:91414, occasional)
- FZD4 (frizzled class receptor 4): Persistent hyperplastic primary vitreous (ORPHA:91495, very rare)
- ENPP1 (ectonucleotide pyrophosphatase/phosphodiesterase 1): Generalized arterial calcification of infancy (ORPHA:51608, frequent); hypopigmentation-punctate palmoplantar keratoderma syndrome (OMIM:615522, 4/8)
- PI4KA (phosphatidylinositol 4-kinase alpha): Combined immunodeficiency-multiple intestinal atresia (ORPHA:436252, very frequent)
- ABCC6 (ATP binding cassette subfamily C member 6): Generalized arterial calcification of infancy (ORPHA:51608, frequent)

Further genes annotated to more specific terms (249):
VPS35L, COL9A1, ZNFX1, LRRC7, HYAL1, AGPS, PEX2, VKORC1, SNORD118, KARS1, PRSS2, OPA1, SLC25A46, TREX1, P4HB, FXYD2, SUCLA2, GUSB, KL, CDC73, RBBP8, COL1A1, COL4A2, MT-CO2, KATNB1,
PAH, PDCD10, BMPR1B, AMER1, THRB, CLCNKB, GBA1, PEX10, EBP, HRAS, ANKH, PSMB9, FAM20C, WRAP53, GCM2, SMAD6, MT-CO1, NHP2, PTCH2, ROBO4, CPT2, ATP7B, WRN, COL1A2, LIPA,
PTCH1, CFTR, TERT, PDGFRB, XPR1, SLC19A1, PRSS1, ZSWIM6, RNASEH2C, TINF2, ERCC8, COL2A1, MEFV, FGFR1, TNFRSF1A, EXOSC2, PEX6, ABCG8, PEX12, SLC20A2, CASR, ALPL, MT-ND4, FAM111A, PEX1,
MT-CO3, CTRC, MYMK, MT-TS2, ABCG5, VPS33A, QDPR, TYMS, MTX2, DLK1, GGCX, ZBTB20, SAMHD1, NSDHL, AP2S1, GATA5, PSMC3, KRAS, IFNG, LDLRAP1, ACVR1, DNM1L, MT-TF, SAMD9, SMARCB1,
PEX13, MT-ND6, TNFRSF11B, APP, ERCC2, CSF1R, ATP7A, SNRPB, FGF23, PEX16, MYO5A, USP18, SLC12A1, RNASEH2B, NOTCH3, RELN, PDE4D, PEX26, ACD, BRAF, ADAR, MT-TS1, PPIB, TYROBP, TNFRSF11A,
TRPV6, LSM11, PTH1R, PARN, LDLR, ODC1, GDF5, RNASET2, DAG1, KRIT1, GNA11, CA2, NAA60, RNASEH2A, LEMD3, GALNT3, PTH, PEX5, GNPAT, TCIRG1, ESAM, MEG3, KCNJ1, SLC12A3, NOTCH1,
SUFU, COL11A1, AP1S2, SPINK1, ERCC6, GATA3, CMPK2, RRP12, LRP5, NKX2-5, GJA1, STAT2, HGD, NDE1, CYP2U1, PEX19, ARSL, PCSK9, DHCR7, HLA-DQB1, SLC46A1, CTNS, RTL1, ERCC5, SLC29A3,
RIGI, TREM2, AGXT, COLGALT1, ERCC1, DDR2, NEU1, JAM2, CYP11A1, TSC1, CCM2, NPM1, POT1, CCN6, PRKAR1A, MEN1, SC5D, ECM1, PPFIBP1, MT-TW, SLC4A4, MT-TH, IFIH1, CPA1, RRAGD,
MT-ND5, ERCC4, SLC2A1, IRF8, FARSB, TERC, PSMB8, PEX3, ISG15, ACP5, MT-ND1, NSMCE3, TSC2, PIK3CA, RTEL1, PEX7, LYN, WWOX, RNU7-1, OCLN, STAT1, GINS3, DKC1, MYMX, MT-TL1,
FBN1, PEX11B, ERCC3, APOB, SLC26A2, GNAQ, FLNB, NRAS, MYORG, NT5E, PDGFB, USB1, DENND5A, HSD17B4, PSMG2, RB1, B2M, CTC1, CTSC, HLA-DQA1, PEX14, MGP, NOP10, MT-TQ
